rectum adenocarcinoma
Rattus norvegicus, Rat Genome Database disease ontology annotations

A rectum cancer that derives from epithelial cells of glandular origin.

Identifier: DOID:1996
Synonyms: rectal adenocarcinoma
Parent terms: is a colorectal adenocarcinoma; is a large intestine adenocarcinoma; is a Rectum Carcinoma
Evidence codes: ISO sequence orthology

Genes annotated directly (10):
- Birc2 (baculoviral IAP repeat-containing 2): disease progression, ISO PMID:31964418
- Eef2 (eukaryotic translation elongation factor 2): ISO PMID:19360331
- Slc7a5 (solute carrier family 7 member 5): treatment, ISO PMID:21036745
- Stat6 (signal transducer and activator of transcription 6): ISO PMID:22121102
- Birc3 (baculoviral IAP repeat-containing 3): ameliorates, ISO PMID:31964418
- Chd4 (chromodomain helicase DNA binding protein 4): ISO PMID:28486105
- Stat3 (signal transducer and activator of transcription 3): ISO PMID:22121102
- Apc (APC regulator of WNT signaling pathway): ISO from ClinVar PMID:25741868
- Kdm6a (lysine demethylase 6A): exacerbates, ISO PMID:33174323
- Stat4 (signal transducer and activator of transcription 4): ISO PMID:22121102
